# Hoxd13 (homeobox D13)

Organism: Mus musculus
Source: TransmiR v3, ChIP-seq

Level 1: binding at a predicted promoter (17):
- mmu-mir-101c
- mmu-mir-10a
- mmu-mir-138-2
- mmu-mir-1942
- mmu-mir-3074-1
- mmu-mir-3095
- mmu-mir-5119
- mmu-mir-5135
- mmu-mir-6340
- mmu-mir-6355
- mmu-mir-669n
- mmu-mir-7055
- mmu-mir-7061
- mmu-mir-707
- mmu-mir-760
- mmu-mir-7655
- mmu-mir-7687

Level 2: binding at a promoter supported by high-throughput data (14):
- mmu-mir-10b
- mmu-mir-199a-2
- mmu-mir-214
- mmu-mir-3075
- mmu-mir-32
- mmu-mir-5124a
- mmu-mir-615
- mmu-mir-6769b
- mmu-mir-688
- mmu-mir-6897
- mmu-mir-6899
- mmu-mir-6976
- mmu-mir-7006
- mmu-mir-7060
